Organism: Schizosaccharomyces pombe
Source: Gene Ontology annotations
Aspect: biological process
Evidence codes: IMP mutant phenotype

Genes annotated directly (2):
- dsk1 (SR protein-specific kinase Dsk1): involved in, IMP PMID:21745468; IMP PMID:26167880
- lkh1 (dual-specificity): involved in, IMP PMID:21745468

Further genes annotated to more specific terms (2):
- prp4 (serine/threonine protein kinase Prp4)
- saf5 (protein saf5)

GO term: positive regulation of mRNA splicing, via spliceosome
Any process that activates or increases the rate or extent of mRNA splicing via a spliceosomal mechanism.
Identifier: GO:0048026
Synonyms: positive regulation of nuclear mRNA splicing, via spliceosome; up regulation of nuclear mRNA splicing, via spliceosome; up-regulation of nuclear mRNA splicing, via spliceosome; upregulation of nuclear mRNA splicing, via spliceosome
Parent terms: is a positive regulation of RNA splicing; is a regulation of mRNA splicing, via spliceosome; is a positive regulation of mRNA processing
Regulates: positively regulates mRNA splicing, via spliceosome
Child terms with annotated genes: positive regulation of mRNA cis splicing, via spliceosome (2)
